racemase and epimerase activity
Dictyostelium discoideum, Gene Ontology annotations

Catalysis of a reaction that alters the configuration of one or more chiral centers in a molecule.

Identifier: GO:0016854
Parent terms: is a isomerase activity
Child terms with annotated genes: methylmalonyl-CoA epimerase activity (1); racemase and epimerase activity, acting on amino acids and derivatives (5); racemase and epimerase activity, acting on carbohydrates and derivatives (9); NAD(P)HX epimerase activity (1)
Aspect: molecular function
Evidence codes: IBA biological aspect of ancestor

Genes annotated directly (1):
- DDB_G0284701 (mandelate racemase/muconate lactonizing enzyme domain-containing protein): enables, IBA

Further genes annotated to more specific terms (16):
dafE, DDB_G0269452, DDB_G0269890, DDB_G0270030, DDB_G0270032, DDB_G0273177, DDB_G0273871, DDB_G0275181, DDB_G0277669, DDB_G0286655, DDB_G0287877, DDB_G0289455, DDB_G0290473, galE, rpe, srr
